# RAVER2

Organism: Homo sapiens
Source: miEAA, NPInter mature

microRNAs (39):
hsa-miR-10a-3p, hsa-miR-1208, hsa-miR-137-3p, hsa-miR-138-2-3p, hsa-miR-141-3p, hsa-miR-143-3p, hsa-miR-149-3p, hsa-miR-186-3p, hsa-miR-187-3p, hsa-miR-1910-5p, hsa-miR-200a-3p, hsa-miR-212-3p, hsa-miR-24-2-5p, hsa-miR-29a-3p, hsa-miR-3145-3p, hsa-miR-3147, hsa-miR-3168, hsa-miR-330-3p, hsa-miR-374a-3p, hsa-miR-374b-3p, hsa-miR-4261, hsa-miR-4265, hsa-miR-4296, hsa-miR-4322, hsa-miR-452-3p,
hsa-miR-520g-3p, hsa-miR-520h, hsa-miR-524-3p, hsa-miR-542-3p, hsa-miR-551b-3p, hsa-miR-556-3p, hsa-miR-574-3p, hsa-miR-585-3p, hsa-miR-589-3p, hsa-miR-592, hsa-miR-597-5p, hsa-miR-615-3p, hsa-miR-643, hsa-miR-648
